Organism: Macaca mulatta
Source: Gene Ontology annotations
Aspect: biological process
Evidence codes: IEA electronic annotation

Genes annotated directly (1):
- F12 (coagulation factor XII): involved in, IEA

GO term: plasma kallikrein-kinin cascade
A series of reactions that takes place outside the cell occurring in response to tissue damage and initiated within blood plasma by the action of activated Factor XII (Hageman Factor) on prekallikrein to convert it to plasma kallikrein, and the subsequent reaction of plasma kallikrein with high molecular weight kininogen. The ultimate product of the plasma kallikrein-kinin cascade is bradykinin, an agent known to induce smooth muscle contraction, vasoconstriction, and increased vascular permeability.
Identifier: GO:0002353
Parent terms: is a kinin cascade
Child terms with annotated genes: Factor XII activation (1)
